Organism: Homo sapiens
Source: Enrichr library ClinVar 2025
Set type: genes associated with a disease
Resource: https://www.ncbi.nlm.nih.gov/clinvar/

Genes (10):
- CD151 (CD151 molecule (Raph blood group))
- DST (dystonin)
- EXPH5 (exophilin 5)
- GALK1 (galactokinase 1)
- HRNR (hornerin)
- ITGB4 (integrin subunit beta 4)
- KLHL24 (kelch like family member 24)
- KRT14 (keratin 14)
- KRT5 (keratin 5)
- PLEC (plectin)

Gene set: EPIDERMOLYSIS BULLOSA SIMPLEX
